chromosome movement towards spindle pole
Danio rerio, ZFIN single-gene phenotypes, by affected structure or process

The directed movement of chromosomes in the center of the spindle towards the spindle poles, mediated by the shortening of microtubules attached to the chromosomes.

Identifier: GO:0051305
Synonyms: chromosome migration to spindle pole; chromosome movement to spindle pole
Parent terms: is a microtubule-based movement; is a cell cycle process; is a chromosome localization; part of nuclear chromosome segregation
Child terms with annotated genes: mitotic chromosome movement towards spindle pole (2); meiotic chromosome movement towards spindle pole (1)
Aspect: biological process

Genes whose perturbation gives this phenotype (1):
- dchs1b (dachsous cadherin-related 1b): (disrupted) dchs1b<fh275/fh275>; stl351Tg ZDB-PUB-180509-28

Further genes annotated to more specific terms (3):
- birc5b (baculoviral IAP repeat containing 5b)
- stil (STIL centriolar assembly protein)
- cenpt (centromere protein T)
